Transcription factor: PHF1 (PHD finger protein 1)
Species: Homo sapiens
Database: ChEA3 tissue library, osteoblast
Content: genes co-expressed with the factor in samples of this tissue

Co-expressed genes (300):
PIGQ, GATD1, PPP1R16A, IKBKB, CDK10, ZNF76, SH2B1, SNRNP70, SHFL, TMUB2, GGA1, ATG4B, TJAP1, TRMT2A, INTS11, PIDD1, POLL, SH3GLB2, VARS2, GPR137, HDAC10, TMEM259, ZFTRAF1, AKAP8L, CHKB,
ABTB1, RECQL5, STX4, TP53I13, TEPSIN, WASH6P, SLC25A28, ACADVL, CLASRP, PARP10, RCCD1, DPH7, WASH2P, ZNF316, KLHL17, PCED1A, ANKRD13D, SHROOM1, KAT2A, CYBC1, YJU2B, ATG16L2, ZFYVE27, RHBDF1, DLG4,
CRTC2, CDK5RAP3, HLA-C, P2RY11, TMEM198, SCRN2, CTC-260F20.3, RFNG, PI4KAP2, EPS8L2, UBXN11, MRNIP, DMAP1, TRPV1, TCEA2, CCDC24, IRF2BPL, SGSM3, GRINA, GDPD3, RCN1P2, QTRT1, PBX2, KLC4, FAM229A,
RP11-371A22.1, FBXO44, IP6K2, DTX3, TNFRSF14, INO80B, PRKD2, CALCOCO1, WDR59, CTD-2021A8.2, NSUN5P2, SMPD3, SELENOO, AAAS, GPR108, TMEM198B, PNPLA2, SLC25A34, DHX58, CRTC1, ABHD17A, CLEC11A, WASH3P, MST1, SCNN1D,
SLC75A1, ZNF444, U2AF1L4, PRKRIP1, MICALL2, DPP7, NEURL4, CXXC1, ARRDC1, MAMDC4, TAFAZZIN, DRC4, ANAPC2, TNK2, PLK3, FAM131A, GFOD3P, OGFOD2, GGA3, GABARAPL1, ABCD4, LPAR2, TBC1D17, SYNGAP1, RING1,
PGS1, TMEM94, WBP1, INO80E, AGAP3, FAM193B, RP4-583P15.15, YJEFN3, ENTREP3, MFSD12, SRSF5, UNC119, LCAT, KMT5C, ENGASE, PRDM8, ALKBH6, ABCC3, SCRIB, UCN, MST1P2, NADSYN1, ZGLP1, UNC13D, LOC440461,
P4HTM, TMED4, PARP9, GNPTG, DNASE1, GALT, STARD3, ECHDC2, SKIC2, CPT1B, TRADD, METTL25B, SLC26A10P, RGL3, IFI6, RNF44, MAPK13, HAGHL, FO538757.1, SPG7, TUBG2, ZGPAT, RTKN, LY6E, RXRB,
ZFYVE19, SLC26A11, SAFB2, CCS, DNASE1L2, PRICKLE4, TAF1C, CEL, D2HGDH, FBRSL1, HLA-H, GIGYF1, NAT9, LRPAP1, AUP1, CD72, AGTRAP, PNKP, ACBD4, CLCN7, GRN, ARHGAP27, ACIN1, PRELID3A, NLGN2,
USP21, CLDN15, SDR39U1, RP11-288E14.2, LIME1, TYMP, CCDC9B, VPS9D1, SLC2A8, UBXN6, WHRN, STAT6, NEIL1, ZNF692, GRIPAP1, AP1G2, TOP3B, TRABD, CHKB-CPT1B, UBA7, PDK2, NOL3, FCHSD1, PCSK4, IL17RC,
RHBDL1, CBX7, SERPINE2, MED25, ZDHHC8, NPEPL1, NSUN5P1, MIB2, HLA-E, LPIN3, ANKZF1, HLA-B, BRAT1, MEN1, GBA2, E2F4, IL4I1, UCKL1, WASH7P, PCGF1, PRR29, LRRC75B, SLC7A6OS, CAPN3, STRA6,
MAP2K7, LRRC14, TEX264, MAN2C1, MROH6, BCL2L1, WBP2, NLRC5, CLK2, FBF1, TRIM25, ING5, TEN1-CDK3, CDAN1, ABLIM2, SCARF1, SMTNL1, ARHGEF25, NAMPTP1, RAB24, TMEM190, GPN2, RP1-241P17.4, PABPN1, PPOX,
RP11-747H12.4, TUBGCP6, PLA2G6, CLK3, SVIL, AP000347.4, AKAP17A, BTN3A2, REC8, ARAP1, IDUA, CYTH2, TYK2, MAP1LC3B2, OGFR, ATP2A3, NXF1, INF2, LDB1, XPC, WRAP73, RGS2, BATF2, TBC1D3L, STX16
